# stem cell proliferation

Organism: Homo sapiens
Source: Harmonizome dataset GO Biological Process Annotations 2015
Set type: biological process

The multiplication or reproduction of stem cells, resulting in the expansion of a stem cell population. A stem cell is a cell that retains the ability to divide and proliferate throughout life to provide progenitor cells that can differentiate into specialized cells. (Gene Ontology, GO_0072089)

Genes (48):
CD34, HHIP, MSX1, WNT1, SART3, ID4, FZD9, ARTN, PAFAH1B1, EML1, TRIM71, NEUROD4, DAGLA, STAT1, NKAP, ACSL6, HAND2, PRG4, CTNNB1, WNT10B, ABCB1, SFRP2, NES, RUNX1, BMP2,
BMP4, WNT2B, PLXNB2, ZNRF3, WNT7B, ARIH2, FGF7, GPC3, DAGLB, FGFR2, SHH, BMP7, FGF4, WNT5A, ASCL1, NDE1, MECOM, CTC1, SIX2, RNF43, RACGAP1, FRS2, OSR1

Link: http://amigo.geneontology.org/amigo/term/GO:0072089
